Organism: Homo sapiens
Source: TransmiR v3, ChIP-seq

Level 1: binding at a predicted promoter (102):
- hsa-mir-10395
- hsa-mir-10396a
- hsa-mir-10396b
- hsa-mir-10397
- hsa-mir-10401
- hsa-mir-12136
- hsa-mir-124-2
- hsa-mir-124-3
- hsa-mir-1243
- hsa-mir-1284
- hsa-mir-1302-10
- hsa-mir-130a
- hsa-mir-146b
- hsa-mir-153-1
- hsa-mir-1538
- hsa-mir-183
- hsa-mir-1843
- hsa-mir-2114
- hsa-mir-219a-2
- hsa-mir-3150b
- hsa-mir-3163
- hsa-mir-3164
- hsa-mir-3177
- hsa-mir-3188
- hsa-mir-3190
- hsa-mir-3193
- hsa-mir-324
- hsa-mir-3529
- hsa-mir-3648-1
- hsa-mir-3648-2
- hsa-mir-3674
- hsa-mir-371a
- hsa-mir-372
- hsa-mir-373
- hsa-mir-378d-1
- hsa-mir-3921
- hsa-mir-3942
- hsa-mir-3943
- hsa-mir-4297
- hsa-mir-4299
- hsa-mir-4317
- hsa-mir-4435-1
- hsa-mir-4437
- hsa-mir-4439
- hsa-mir-4447
- hsa-mir-4450
- hsa-mir-4460
- hsa-mir-4472-2
- hsa-mir-4520-2
- hsa-mir-4640
- hsa-mir-4644
- hsa-mir-4665
- hsa-mir-4667
- hsa-mir-4674
- hsa-mir-4677
- hsa-mir-4706
- hsa-mir-4708
- hsa-mir-4709
- hsa-mir-4713
- hsa-mir-4726
- hsa-mir-4728
- hsa-mir-4734
- hsa-mir-4759
- hsa-mir-4796
- hsa-mir-5011
- hsa-mir-5188
- hsa-mir-548ae-2
- hsa-mir-548ah
- hsa-mir-548z
- hsa-mir-564
- hsa-mir-568
- hsa-mir-5683
- hsa-mir-5690
- hsa-mir-5692b
- hsa-mir-6073
- hsa-mir-609
- hsa-mir-6090
- hsa-mir-6516
- hsa-mir-663a
- hsa-mir-6724-1
- hsa-mir-6724-2
- hsa-mir-6724-3
- hsa-mir-6724-4
- hsa-mir-6731
- hsa-mir-675
- hsa-mir-6772
- hsa-mir-6797
- hsa-mir-6810
- hsa-mir-6835
- hsa-mir-6859-2
- hsa-mir-6868
- hsa-mir-6872
- hsa-mir-7-3
- hsa-mir-7159
- hsa-mir-7161
- hsa-mir-765
- hsa-mir-7977
- hsa-mir-7978
- hsa-mir-8082
- hsa-mir-9-1
- hsa-mir-96
- hsa-mir-9898

Level 2: binding at a promoter supported by high-throughput data (62):
- hsa-mir-1303
- hsa-mir-4461
- hsa-mir-302d
- hsa-mir-135a-2
- hsa-mir-23a
- hsa-mir-7107
- hsa-mir-3198-2
- hsa-mir-4646
- hsa-mir-3130-2
- hsa-mir-4485
- hsa-mir-6719
- hsa-mir-301b
- hsa-mir-3119-2
- hsa-mir-367
- hsa-mir-548o-2
- hsa-mir-6859-3
- hsa-mir-302c
- hsa-mir-24-2
- hsa-mir-6827
- hsa-mir-449c
- hsa-let-7i
- hsa-mir-559
- hsa-mir-302b
- hsa-mir-558
- hsa-mir-6775
- hsa-mir-6870
- hsa-mir-548y
- hsa-mir-6765
- hsa-mir-27a
- hsa-mir-1236
- hsa-mir-5091
- hsa-mir-1251
- hsa-mir-3152
- hsa-mir-449b
- hsa-mir-3922
- hsa-mir-4803
- hsa-mir-6823
- hsa-mir-3938
- hsa-mir-548d-1
- hsa-mir-937
- hsa-mir-4673
- hsa-mir-32
- hsa-mir-1289-1
- hsa-mir-582
- hsa-mir-4434
- hsa-mir-4651
- hsa-mir-6816
- hsa-mir-3161
- hsa-mir-1248
- hsa-mir-3662
- hsa-mir-632
- hsa-mir-3610
- hsa-mir-302a
- hsa-mir-3122
- hsa-mir-5585
- hsa-mir-3680-1
- hsa-mir-4727
- hsa-mir-130b
- hsa-mir-548s
- hsa-mir-4753
- hsa-mir-449a
- hsa-mir-3115

Transcription factor: POU5F1 (POU class 5 homeobox 1)
